# tau-protein kinase activity

Organism: Caenorhabditis elegans
Source: Gene Ontology annotations
Aspect: molecular function
Evidence codes: IBA biological aspect of ancestor; IEA electronic annotation; ISS sequence or structural similarity

Catalysis of the reaction: ATP + tau-protein = ADP + O-phospho-tau-protein on serine and threonine residues.

Genes annotated directly (3):
- par-1 (Serine/threonine-protein kinase par-1): enables, IBA
- gsk-3 (Glycogen synthase kinase-3): enables, IEA; ISS
- sad-1 (Serine/threonine kinase SAD-1): enables, IBA

Identifier: GO:0050321
Synonyms: [Tau protein] kinase activity
Parent terms: is a protein serine/threonine kinase activity
